Disease: Galloway-Mowat syndrome 4
Species: Danio rerio
Database: Alliance of Genome Resources disease annotations
Description: A Galloway-Mowat syndrome that has material basis in homozygous or compound heterozygous mutation in the TP53RK gene on chromosome 20q13.
Identifier: DOID:0080246
Synonyms: GAMOS4; TP53RK-RELATED CONDITION
Parent terms: is a autosomal recessive disease; is a Galloway-Mowat syndrome
Evidence codes: IEA electronic annotation

Associated genes (1):
- tp53rk (TP53 regulating kinase): implicated via orthology, IEA based on TP53RK (Hsa)
